Organism: Schizosaccharomyces pombe
Source: PomBase single-locus phenotype annotations

Genes whose perturbation gives this phenotype (6):
- rmr1 (meiotic recombination protein): SPCC1442.04c-int2delta (fusion_or_chimera, Not assayed or wild type, Chromatin immunoprecipitation experiment) PMID:24210919
- cwf10 (GTPase Cwf10): cwf10-1 (amino_acid_mutation, Not assayed or wild type, Chromatin immunoprecipitation experiment) PMID:24210919
- chp2 (heterochromatin (HP1) family chromodomain protein Chp2): chp2delta (deletion, Chromatin immunoprecipitation experiment) PMID:37400983
- nrl1 (NRDE-2 family protein): nrl1delta (deletion, Chromatin immunoprecipitation experiment) PMID:24210919
- rmn1 (MTREC (exosome adaptor) complex RNA-binding subunit Rmn1): rmn1delta (deletion, Chromatin immunoprecipitation experiment) PMID:24210919
- cid14 (TRAMP complex poly(A) polymerase subunit Cid14): cid14delta (deletion, Chromatin immunoprecipitation experiment) PMID:17512405

Phenotype: decreased histone H3-K9 methylation at heterochromatin domain during vegetative growth
A cellular process phenotype observed in the vegetative growth phase of the life cycle in which methylation of lysine at position 9 of histone H3 at heterochromatin domains occurs to a lower extent than normal.
Identifier: FYPO:0003231
Synonyms: decreased histone H3 K9 methylation at heterochromatin domain during vegetative growth; decreased histone H3-K9 methylation at HOODs during vegetative growth; decreased histone H3K9me at heterochromatin domain during vegetative growth; decreased histone lysine H3 K9 methylation at heterochromatin domain during vegetative growth; reduced histone H3-K9 methylation at heterochromatin domain during vegetative growth
Parent terms: is a decreased histone H3-K9 methylation during vegetative growth
